# semicircular canal development

Organism: Danio rerio
Source: FishEnrichr library Phenotype GeneRIF Predicted zscore
Set type: genes predicted for the term from their co-expression with genes already linked to it

Genes (92):
- metap2b (methionyl aminopeptidase 2b)
- myh9a (myosin, heavy chain 9a, non-muscle)
- top2a (DNA topoisomerase II alpha)
- sall4 (spalt-like transcription factor 4)
- fdx1 (ferredoxin 1)
- unga (uracil DNA glycosylase a)
- sass6 (SAS-6 centriolar assembly protein)
- wdr43 (WD repeat domain 43)
- brca2 (BRCA2 DNA repair associated)
- gspt1l (G1 to S phase transition 1, like)
- epcam (epithelial cell adhesion molecule)
- esco2 (establishment of sister chromatid cohesion N-acetyltransferase 2)
- rarab (retinoic acid receptor, alpha b)
- kif11 (kinesin family member 11)
- aspm (assembly factor for spindle microtubules)
- smarca4a (SWI/SNF related BAF chromatin remodeling complex subunit ATPase 4a)
- ryk (receptor like tyrosine kinase)
- snu13b (SNU13 homolog, small nuclear ribonucleoprotein b (U4/U6.U5))
- mtrex (Mtr4 exosome RNA helicase)
- nanog (nanog homeobox)
- pard6gb (par-6 family cell polarity regulator gamma b)
- tdgf1 (teratocarcinoma-derived growth factor 1)
- arf5 (ADP-ribosylation factor 5)
- buc (bucky ball)
- racgap1 (Rac GTPase activating protein 1)
- irag2 (inositol 1,4,5-triphosphate receptor associated 2)
- flii (FLII actin remodeling protein)
- yap1 (Yes1 associated transcriptional regulator)
- dock1 (dedicator of cytokinesis 1)
- aurka (aurora kinase A)
- uhrf1 (ubiquitin-like with PHD and ring finger domains 1)
- vangl2 (VANGL planar cell polarity protein 2)
- axin1 (axin 1)
- dnmt1 (DNA methyltransferase 1)
- plxnb2a.1 (plexin b2a, tandem duplicate 1)
- st14a (ST14 transmembrane serine protease matriptase a)
- aurkb (aurora kinase B)
- prmt6 (protein arginine methyltransferase 6)
- hmmr (hyaluronan mediated motility receptor)
- jmjd6 (jumonji domain containing 6, arginine demethylase and lysine hydroxylase)
- rrm2 (ribonucleotide reductase M2 polypeptide)
- cd2ap (CD2 associated protein)
- and2 (actinodin2)
- plk1 (polo-like kinase 1 (Drosophila))
- tnpo2a (transportin 2a)
- enc3 (ectodermal-neural cortex 3)
- ctnna1 (catenin alpha 1)
- cdt1 (chromatin licensing and DNA replication factor 1)
- mylipa (myosin regulatory light chain interacting protein a)
- cnot8 (CCR4-NOT transcription complex, subunit 8)
- pak4 (p21 protein (Cdc42/Rac)-activated kinase 4)
- rac1a (Rac family small GTPase 1a)
- ror2 (receptor tyrosine kinase-like orphan receptor 2)
- snai1a (snail family zinc finger 1a)
- elavl1a (ELAV like RNA binding protein 1a)
- ajuba (ajuba LIM protein)
- cxadr (CXADR cell adhesion molecule)
- cdc6 (cell division cycle 6 homolog (S. cerevisiae))
- fbl (fibrillarin rRNA 2'-O-methyltransferase)
- nucleolin (nucleolin multifunctional protein)
- cemip2 (cell migration inducing hyaluronidase 2)
- pou5f3 (POU domain, class 5, transcription factor 3)
- ncaph (non-SMC condensin I complex, subunit H)
- lnx2b (ligand of numb-protein X 2b)
- ctcf (CCCTC-binding factor (zinc finger protein))
- selenoh (selenoprotein H)
- fgfr1a (fibroblast growth factor receptor 1a)
- ahctf1 (AT-hook containing transcription factor 1)
- hcfc1a (host cell factor C1a)
- dvl2 (dishevelled segment polarity protein 2)
- sox19b (SRY-box transcription factor 19b)
- bmb (brambleberry)
- ncapd2 (non-SMC condensin I complex, subunit D2)
- tjp3 (tight junction protein 3)
- ssrp1a (structure specific recognition protein 1a)
- cdk2 (cyclin dependent kinase 2)
- ddx39ab (DExD-box helicase 39Ab)
- tp63 (tumor protein p63)
- caprin2 (caprin family member 2)
- cyp11a1.1 (cytochrome P450 family 11 subfamily A member 1, tandem duplicate 1)
- rbpja (recombination signal binding protein for immunoglobulin kappa J region a)
- pwp2h (PWP2 small subunit processome component)
- cdh1 (cadherin 1, type 1, E-cadherin (epithelial))
- smad5 (SMAD family member 5)
- nus1 (NUS1 dehydrodolichyl diphosphate synthase subunit)
- creb3l2 (cAMP responsive element binding protein 3 like 2)
- hells (helicase, lymphoid specific)
- cnp (2',3'-cyclic nucleotide 3' phosphodiesterase)
- dtl (denticleless E3 ubiquitin protein ligase adapter)
- tmprss4a (transmembrane serine protease 4a)
- mid1ip1l (MID1 interacting protein 1, like)
- sox11b (SRY-box transcription factor 11b)
